# Tacrine

Organism: Homo sapiens
Source: DSigDB
Evidence: approved drug, PubChem bioassay activity

Targets (15):
- ACHE (acetylcholinesterase (Yt blood group)): Ki 0.03212 uM; IC50 0.0335 uM; IC50 0.03388 uM; Ki 0.036 uM
- AHR (aryl hydrocarbon receptor): AhR Potency (uM) 16.5803 uM; AhR Potency (uM) 16.7855 uM; Potency 61.1306 uM
- ALOX15 (arachidonate 15-lipoxygenase): Potency 12.5893 uM
- BCHE (butyrylcholinesterase): Ki 0.007 uM; Ki 0.00872 uM; IC50 0.019 uM; IC50 0.02 uM
- CYP1A2 (cytochrome P450 family 1 subfamily A member 2)
- CYP2D6 (cytochrome P450 family 2 subfamily D member 6 (gene/pseudogene)): IC50 0.3 uM
- CYP3A4 (cytochrome P450 family 3 subfamily A member 4)
- GRIN1 (glutamate ionotropic receptor NMDA type subunit 1): IC50 4.9 uM; IC50 44.0 uM
- GRIN2A (glutamate ionotropic receptor NMDA type subunit 2A): IC50 4.9 uM
- GRIN2B (glutamate ionotropic receptor NMDA type subunit 2B): IC50 44.0 uM
- SLC22A2 (solute carrier family 22 member 2): IC50 0.68 uM
- SLC47A1 (solute carrier family 47 member 1): IC50 1.1 uM
- SLC6A2 (solute carrier family 6 member 2): IC50 0.517 uM
- TDP1 (tyrosyl-DNA phosphodiesterase 1): Potency 13.3359 uM; Potency 16.7889 uM
- TP53 (tumor protein p53)
